Organism: Sus scrofa
Source: Gene Ontology annotations
Aspect: cellular component
Evidence codes: IBA biological aspect of ancestor; IEA electronic annotation; ISS sequence or structural similarity

Genes annotated directly (2):
- POLQ (DNA polymerase theta): is active in, IEA
- TFAM: is active in, IBA | located in, ISS; IEA

Genes annotated directly: is active in, IBA | located in, IEA (4):
POLDIP2, SSBP1, TEFM, TOP1MT

Genes annotated directly: located in, IEA (30):
- ATAD3A
- CLPX
- DDX28 (DEAD-box helicase 28)
- DHX30 (DExH-box helicase 30)
- DNA2 (DNA replication helicase/nuclease 2)
- DNAJA3 (DnaJ heat shock protein family (Hsp40) member A3)
- ELAC2 (elaC ribonuclease Z 2)
- FASTKD2 (FAST kinase domains 2)
- FASTKD5 (FAST kinase domains 5)
- GRSF1 (G-rich RNA sequence binding factor 1)
- HADHA (hydroxyacyl-CoA dehydrogenase trifunctional multienzyme complex subunit alpha)
- HSD17B10 (hydroxysteroid 17-beta dehydrogenase 10)
- HSPA9 (heat shock protein family A (Hsp70) member 9)
- LONP1
- LRPPRC (leucine rich pentatricopeptide repeat containing)
- MTERF1
- MTNAP1
- POLG (DNA polymerase gamma, catalytic subunit)
- POLG2 (DNA polymerase gamma 2, accessory subunit)
- PRORP (protein only RNase P catalytic subunit)
- SHMT2 (serine hydroxymethyltransferase 2)
- SLC25A5 (solute carrier family 25 member 5)
- SUPV3L1 (Suv3 like RNA helicase)
- TERT (telomerase reverse transcriptase)
- TFB1M
- TFB2M
- TRMT10C
- TUFM
- TWNK (twinkle mtDNA helicase)
- UQCC2 (ubiquinol-cytochrome c reductase complex assembly factor 2)

GO term: mitochondrial nucleoid
The region of a mitochondrion to which the DNA is confined.
Identifier: GO:0042645
Parent terms: is a nucleoid; is a intracellular membraneless organelle; part of mitochondrial matrix
Child terms with annotated genes: mitochondrial chromosome (2)
